# ZNF217 (zinc finger protein 217) (part 2 of 2)

Organism: Homo sapiens
Source: TFLink, small- and large-scale evidence

Targets, continued:
TMEM37, ZC3H4, DCXR, PEBP1, ZNF236, MEPCE, RBM3, SH2D5, FAM228B, C8G, SH3D19, FBXW5, TXNDC9, MTHFD2L, ODR4, RIC8B, VMP1, DYNC1LI1, SMG8, RNF187, SESN1, NDUFB5, TELO2, DCAF13, ZDHHC6,
MPHOSPH9, GAN, ACOX3, PPME1, CREBL2, ABHD12B, YWHAH, PATL1, FNDC10, LDAH, RPL9, TOP6BL, OSCAR, MIEF2, JMJD4, UFSP2, PRCP, TENT2, RBM17, LIPT1, IQCH, ARL6IP5, ZNF791, C3orf18, TBC1D8,
POLD3, UBA1, PRPSAP1, RIPOR1, KARS1, EXO1, MIF, SLC11A2, NHEJ1, SELENOM, PET100, EEF1E1-BLOC1S5, WRNIP1, IZUMO4, RPIA, PPP1R21, BORCS8, RIOK3, ZFAND4, PPIL2, NUTF2, NDUFB1, VPS53, CYSTM1, TRIM13,
TUBB, PGAP4, ZNF507, TTC38, RPL29, ETNK2, NFYA, POMGNT1, ISY1, GALNT7, MBTD1, NEDD8, QNG1, PIGF, MVB12A, ACLY, ZCWPW2, ESPL1, SESN2, CSNK2B, NRF1, COX6C, RPUSD3, ADAR, SRGAP2,
COQ10A, COL1A1, STXBP1, TOMM40, WASHC5, SLIRP, TNS4, KAT8, ZNF678, COQ7, GNA13, SVIP, PAICS, TMEM165, HDDC2, RLN1, DFFB, SDF4, IFRD1, CC2D2A, GTF2I, KYAT1, TRMT10C, GPRC5A, ZNF426,
CDK11B, YBX1, LONP2, MTMR2, COP1, SLC25A39, ATP6V1D, CCDC71, MACC1, CNIH4, B4GALT3, DHRS13, AP3M2, SLC51B, RAD54L, KLHL28, LINS1, KATNAL2, SMIM13, EIF5A2, ZNF653, PWP1, TSSC4, NME1, VCPKMT,
PJA2, UQCC4, SRC, AMBRA1, CYB5D2, ZNF516, TUBB4B, SEPTIN7, ARID3A, RPS10-NUDT3, HEMK2, CNGA1, VEGFA, ZNF726, MEA1, TCTN3, SEC24A, ACE2, RB1, C10orf143, GPNMB, ZSCAN16, KRIT1, MYO15B, POLR2J,
UBXN8, SP1, GTF3C3, GMFG, ABHD5, ISL2, KIAA1143, CCNL1, RAB14, ARHGEF6, TIGD6, ZBED6, TBCK, MFAP3, LHPP, KBTBD6, EZH2, AGAP3, HSPA4, ZNF701, ZNF43, PLAA, CRLF3, CTIF, FBXO48,
URGCP, SCG5, POC1B-GALNT4, FBXO24, COASY, TMEM161A, SH3BGRL2, RACK1, PRELID1, KCNA6, METAP1, ZNF292, CHRNB4, TCTN2, DYNLT2, PURG, RPN1, ALG3, ZNF503, SPRYD4, S100A2, RILPL1, VWA3B, EEF1AKMT4-ECE2, PSPH,
UBC, UBE2V2, EIF3F, AGRN, SNX27, VPS13B, EIF1AD, SYS1-DBNDD2, HDAC8, PLEKHA6, YME1L1, FUCA2, MAPK7, ARL6IP6, TSPAN10, PARD3, PRKCSH, ZFYVE28, ZNF438, GRXCR2, HYOU1, AGBL3, COPS8, LARGE1, DYM,
DFFA, UNC45A, PKP3, ZFYVE1, AVEN, TXNDC17, DNAJC27, PIGX, GAPVD1, HYAL2, MYL12B, ISG15, NFKBIZ, USP35, CHMP7, RANBP10, GLIPR1L1, SHOC2, TNK2, YWHAG, ZNF48, ETS2, LYRM2, PGGT1B, LDLRAP1,
TMEM186, FANCM, NCOA3, SRPRB, NAIF1, KLHDC3, RABAC1, SLC43A1, SMU1, SMAD7, SF3B3, UBE2K, HMGCR, KLHDC8B, ANXA9, CHD6, NRL, NXF1, IRAK2, FDX2, MAP3K2, INAVA, INO80E, PTGR1, TMPRSS11F,
BLVRB, NEMF, AURKAIP1, CACNB3, MAN1C1, KLF6, FAM114A2, FIS1, ALDH3B2, AGGF1, SKIC3, LCORL, ARAP1, YIPF1, LRP3, TRIM29, TIMM29, LACTB, CHD3, RASSF6, LSM4, SYTL5, ARID3B, PARP14, ORMDL2,
GRHL1, PPP2R3B, ZNF420, CYP20A1, SGK3, SULF2, KIF15, PFDN6, ACBD6, PNPT1, PARS2, CREBRF, SNAPC3, ECE1, CHMP4A, HSD17B11, ATP7A, MAPDA, HDLBP, ZFAND1, BLZF1, TRAM2, CLPB, QPCTL, ZNF674,
VAV3, TRAPPC4, THG1L, SAE1, ANKRD40CL, UNK, TMED9, GIPC2, GADD45GIP1, PCF11, ZNF169, EPS8L1, GTSF1L, ZNF239, PKMYT1, ZNF276, LPAR5, HIKESHI, VPS50, RWDD3, PXK, MAPKAP1, PAF1, RPS3A, IPO4,
CRELD2, INPP5A, SLC25A10, TNFSF9, DPAGT1, AAAS, RPF2, ADK, ZNF772, TM9SF4, POP1, EIF1, KAT14, ATG2B, UQCC1, IER2, PEX3, PFDN5, ESRP2, LRIG1, FYCO1, UQCC6, SAMD4A, NEK4, GIT2,
DYNC2I1, SYMPK, CCND3, TSC22D4, PPA2, INO80, SHLD1, H2AC11, VPS35L, POLR3B, ITSN1, RPS6KB2, NANOS3, C1orf226, YIPF5, VIRMA, PDE8A, CDH17, AFG1L, EML2, MMP28, GTF3C5, TMEM87B, IL1R2, MAF1,
BAIAP2L1, AUNIP, RPL6, PCSK7, SLC25A19, OPA3, NAP1L6P, CHAD, LRRC23, NXT1, CCDC15, ZNF446, GMPR2, BCL9L, PABPN1, SLC2A8, ATF7IP, ZBTB7B, MCCC2, SUPT4H1, CYP4V2, BBIP1, SENP1, TRAPPC3, TMED3,
FRA10AC1, KLHL26, GPR19, KATNB1, QTMAN, ZNF628, SCAI, SPATA12, BRD2, WDR6, PRUNE1, CBFB, FKBPL, RGS5, RTBDN, LDHA, SLC10A7, UFD1, PUM3, TXN2, ATP9B, FMO4, GPD1L, MRPL27, PIERCE2,
HDAC11, ALDH3B1, SLC19A3, SRSF11, ZFP1, MCOLN1, SLC26A5, PNKD, IGLV6-57, CARF, PLEKHA8, CHEK2, ENKD1, PARL, CPVL, RSL24D1, ZW10, ADD3, SEC14L2, CCDC86, AASDHPPT, EPCAM, SEMA6A, TCIRG1, SALL4,
SNX1, TCTA, ROCK1, ETFDH, GNS, SMG5, VKORC1, COMMD3, ALKBH2, PNPLA6, NDUFA3, PAPSS1, MRPS14, EIF3M, PIK3CA, TOLLIP, TSR1, MCM10, SMG7, PKN3, LRRC45, NCOA7, FAM217B, UCHL1, DEF8,
TG, C12orf57, PLA2G4C, RANBP1, AIDA, SMARCC2, FASTKD1, FBXW7, EXOSC10, GLB1L, BRF2, MFSD8, ITGB1BP1, C19orf25, GJC3, IFT74, PARD3B, MEF2C, CDK11A, EXOC1, TLN1, TTC33, RALBP1, CRKL, KIAA1217,
SIPA1L3, HSPA4L, NCDN, CFAP95, RNF113A, CCDC167, SSB, FOXO6, STAT3, H2BC12, MYO1D, DYNLT2B, RANBP6, NDUFAF7, PLPP3, CIRSR, RAB2A, DQX1, CSTF2, INTS1, ISG20L2, C1orf122, ZNF708, GLO1, TTC23L,
RNF121, BHLHE41, NSFL1C, SCOC, DNAL1, CLCN7, BLOC1S1, MDM4, MIMS1, MON1B, TCHP, DENND4B, KHDRBS1, FRMD4B, ZNF30, ZNF776, RAP1GDS1, SWT1, SLC39A11, GALNT10, CARS2, GLT8D1, CDA, RBM15B, ESYT3,
DIS3L2, TXNDC11, ZZZ3, DTWD1, PAAF1, METTL2A, POLR2E, TMEM181, FAT4, FCHO2, CLEC4C, CCNI, PDE5A, MORC2, LYSMD3, TRGV9, HMGCS1, PRRC2A, NAGLU, C2CD5, MTX1, EID2, TSC22D3, SLAIN1, UBA52,
GOSR2, RPS8, ALDH3A2, NCSTN, SLC9A5, BOD1L1, HOXA9, SLC13A2, GNL3L, CARINH, SLC19A4P, HSD17B2, ZNF85, FCER2, SLC27A5, ARHGAP1, SOWAHC, LINGO1, SUDS3, SAR1B, FAM20B, ATMIN, METAP1D, SPSB1, ZNF343,
PRIM1, TNPO1, EMX1, ZNF274, TUBA1A, ZFX, DSN1, FANCG, NDUFV1, ACADSB, PSKH2, CCDC192, CCDC150, POC1A, SGMS1, RHBDL1, ZC3HC1, SLC25A12, JTB, PGAM1, RELT, GGA1, PPP1R12C, SCYL3, ARID5A,
FSIP1, SYAP1, CXCL2, NIBAN2, MAP2K6, AIMP2, DIMT1, MYL12A, NPNT, PSMD11, GTF2A1, ZNF599, PRR11, APEX1, SBDS, OSGEP, ATP6V0A4, ZCCHC7, PTPRA, KBTBD2, TTC21A, STX4, TAF15, NICN1, USP53,
EEF1AKMT3, CHM, PTPRE, SETDB1, HSBP1, ARL15, WDPCP, ATP5MC2, ZNF329, SERF2, MTUS1, HDAC2, SINHCAF, MCM3AP, SNRPB, DLL4, ACTN1, CNOT1, MAZ, JPH2, IDH2, RMDN3, SNX19, RPL17, MAN2C1,
PLD1, MYO5B, UBE2D3, SYNE2, DPF1, CLDND1, RNF38, GPALPP1, TENT5A, IKZF5, HOMEZ, PA2G4, MFSD11, CGRRF1, CCNC, ZNF8, BFSP2, UQCRQ, RPLP0, GTF2H2C, HPGD, CTNNA1, S1PR2, ZDHHC7, REXO2,
FKBP15, TMT1A, TRIB1, RTN4RL1, NOPCHAP1, YIPF2, SERAC1, MRPL58, SYNCRIP, TSC22D1, BLOC1S6, LYPD5, OSBPL3, FBXO41, LRTOMT, PSMC5, CASZ1, DNAJC18, PKD1L2, IGFL4, ATG9A, VAC14, CDCA5, PIK3R1, UBL5,
RTEL1, CCM2, HSD17B14, DDX25, LRRC8C, ZSWIM4, BMS1, SRP54, CAPN14, AAMDC, SNRNP200, CYTH1, USP46, ENAH, ZNF398, TASOR2, CEP70, FAM227B, FADS2, GPR155, SNX8, NDC1, AHCYL1, NCOA4, PLEKHF2,
FBXL13, TDP2, UHRF2, UBE2D2, SPRY4, RNASE4, ZNF277, LSM7, GRWD1, LRBA, FAM222A, TP53BP1, TBC1D31, DGKA, GFOD2, ACAA1, MDH2, TMA16, RANGAP1, DAO, CNIH2, GGH, PRCC, ZNF419, DHDH,
INTS2, COX19, MAP4K4, GNL3, LRRC59, MMUT, SCGB2A2, NUDT5, KDM5C, MIOS, C8orf33, IGF1R, STMP1, GSTO2, SGMS2, KIF14, ZNF613, ING4, LRPPRC, IMPACT, ZNF484, ENHO, ACADVL, SLC25A44, HEXA,
TBC1D2, CTSE, ARFIP1, NUDT22, TMEM79, CSPP1, PIM1, BCKDK, SF3B1, DSE, MANBAL, ANP32A, TMEM45A, TTI2, TSLIG1, PQBP1, ALCAM, HIBADH, VMA22, SNRPD3, RIGI, HNRNPA0, EFCAB11, RNF39, SPACA9,
EPC1, KCTD18, ERLIN2, ACCS, AXIN2, ZSWIM8, YY1, MRPL21, PDIA5, VMAC, ZNF737, BET1L, RCOR1, TXLNG, CS, GFM2, TAP2, ERBIN, SLC30A10, C2CD2L, ICE1, PDCD2, THAP10, ATPAF2, EVPL,
ZBTB43, BCL3, UMPS, RAB11B, DTD1, TSN, PPP1R13L, SCNM1, WDR54, ATP6V0A1, ZNF76, DLX4, FIGNL1, LMF2, NEIL1, PCCB, TCERG1, DRC9, CARHSP1, TMEM114, TTC32, TBCD, SANBR, DLG3, EXOC2,
VDAC1, DDX41, CIBAR1, DST, TROAP, CFAP107, DIS3L, DDX19A, RPS15, UXT, PPP1R37, ZNF337, ULK2, ANKZF1, COMMD2, IPO13, STX16, ARMC10, ALG1, MARS1, LAPTM4A, H6PD, TRAPPC9, RPL41, WFDC13,
LZTR1, ZNF417, UBXN2B, NABP2, ACTR3, GPR137, SEC16B, ALDH7A1, BDH2, CHTF18, SAP30L, TRIM11, BBS7, ASNS, RBM15, ZSCAN32, SLC36A1, IFT70B, PRKCD, AHSA2P, KANSL1L, AANAT, ZNF875, AHNAK, CDK5RAP2,
RMP64, CLEC2D, RNPC3, LEPR, NAA15, DNAJC24, NFATC4, TMEM164, FBXO15, PARP9, PPP1R10, PES1, PPP1R1B, TRIM45, EMC4, ATP6V0D1, KNOP1, CIAO2A, ZNF668, MPG, RPL28, EMSY, SAC3D1, RNF216, CRBN,
FMNL2, CREB1, SPAG17, DENND1A, SDAD1, KCTD9, ARHGEF37, SOCS1, ZNHIT2, SRP19, DAPK2, REEP3, RBM47, UQCRFS1, ZNF383, ZNF222, GNL1, HSD17B12, PIK3C3, ADRM1, ATF3, GBA1, SPA17, IL17RC, ABI2,
NAMPT, SYCE2, KDM4B, MPND, RECQL5, EEA1, RNF185, RANBP17, ZNF546, ZNF697, POU2F1, MCM7, ZNF189, USP14, GLA, VAMP1, GNG5, LRRC40, NME2, IPO7, ZKSCAN1, TMEM230, MANEAL, DOK1, TLCD2,
TMED2, PRSS27, ZNF84, CALCOCO1, PAXBP1, MED15, TRMT2A, RTEL1-TNFRSF6B, TLCD1, KRT19, RNF25, TTI1, EXOC4, LMNA, MED23, RUNDC1, SETDB2, PCDHB13, BORCS7-ASMT, DCAKD, DARS2, GALC, BMP4, BORCS7, ASCC2,
ECSIT, ITPRID2, SERP1, CABLES2, HOOK2, C1D, SETD3, MYORG, RNASEH2A, HOOK1, DPH7, TMEM51, SYT3, TRIM22, TMEM115, PCLO, POLR1G, MADCAM1, MKKS, KCTD16, AMD1, LOC730098, DNAJC11, ZNF410, PMEPA1,
EBNA1BP2, SHCBP1L, TIPRL, WDR31, DDX21, UBAP2, SOD2, VHL, PDIA4, ZNF117, POFUT3, RNF40, DYNC2I2, H2BC21, SCML1, POLR1F, RNF31, AZI2, ZNF282, UBE2I, CRYBG2, XPNPEP3, FANCD2, VTI1A, PLAC1,
NUP62, CHURC1-FNTB, CCDC47, NBPF19, B3GALNT2, EXTL3, THEM6, ZC3H12A, LGALS3, PRDM15, TTYH2, DNAJC17, BCL2L2, FOXA3, NDOR1, RIC8A, BTRC, MBD6, PHAF1, LOC441493, H2BC17, ZNF2, CDKL3, CCNE2, PTRH1,
LRRC47, IFT56, DNAJB9, TMEM9, DPP4, EFEMP2, MIA2, PFDN4, IL5RA, TUBA1C, SSBP2, CHAC2, TBC1D8B, CDKN2AIP, ZNF786, MICOS13, CHCHD2, ZNF527, PFKFB4, IKBKG, USP25, EPB41L5, SHH, FBXO36, SNAPC2,
RPL27, CUL3, VDAC2, NR2F2, NR4A1, NAPA, UPK3BL1, POLDIP3, C1orf21, KICS2, PPAN, ORC2, NRBP1, STX19, TXNL1, WDR59, XPO7, SFN, POLDIP2, PRSS22, MPHOSPH8, PTPN6, SUV39H1, SPC25, TRIAP1,
ZNF584, SLC38A10, C9orf43, TAF8, DNAI1, PRRC2C, EXOSC4, ATF1, ADSL, MAGED2, SPPL2B, SKAP2, ZRANB2, SLC2A1, EXOSC5, NMNAT1, LRWD1, C12orf76, CCDC28A-AS1, OLFML2B, BANF1, APPL2, CNN2, ATAD3A, PSMD4,
PON2, CLDN24, RASA4, FUT2, CACNA2D4, UPP1, SERBP1, KLC1, PSIP1, ISCU, TRABD, IGSF8, H2AZ1, HNF4A, CDC42SE1, TMED10, LRP12, HBA1, STK10, ZNF19, SNX30, PSMD7, LMBRD1, PLK1, ARL6IP1,
GATAD1, HARBI1, MAPKAPK5, ATXN7, SLC25A26, SART3, SLC2A4, SLC7A2, FURIN, DBNL, APH1A, C1QBP, RSU1, GLOD5, FLOT1, ZNF614, GPT2, PPP4R3B, DHFR, SNX16, MEGF9, SP140L, VDR, APEH, ALG14,
NUDCD3, PLCXD2, TRDMT1, GASK1B, METTL25, ZNF609, RTN4RL2, RABL2A, ANKRD52, SNX15, ZNF451, NMT1, TRIB3, ZNF799, CPEB2, LITAF, CSNK2A1, FOXN3, TMEM268, SPART, ERVK3-1, SYT7, SUPT5H, PLEKHJ1, RPL13A,
CTBP2, FAM221B, DOK7, TRMT1L, ANKIB1, PPM1H, MTRFR, PLS1, TRMT61B, POLR3F, MYL11, CDC50A, CAMK2N1, GUSB, SCFD2, BBS10, DUSP14, BNC1, UBL7, RAB18, CSDE1, SRCAP, CIPC, CTSD, KIAA0232,
ZNF331, PARP12, IKZF2, SNX5, C19orf53, EIF4EBP3, TLE4, IQANK1, NFATC2IP, ADGRF4, HTD2, EXOSC9, USP31, CKS2, AHCYL2, CFAP99, SEPSECS, MDGA1, LIN52, SLC60A1, PRPF40B, CCNG2, STYXL1, TEFM, AKT1S1,
ARRDC3, CELSR1, STIM2, NOL4L, TSFM, OSTC, SLC4A2, TOMM5, CCNA2, POLR2I, KHDC4, PPP1CA, TAFA2, SPAG7, NEURL2, WDR74, PAWR, FAM199X, PITPNM1, PTGES2, GTF2E2, RHBDD2, RTTN, OXSR1, PDSS2,
ADAM32, MEF2B, ELOC, TRAF4, ARFGEF2, CCDC163, SPSB3, SEC62, FBXO22, CDC25B, STAT1, BABAM2, OGT, ABCC5, ARID1A, FERRY3, MAP3K11, SNIP1, CHD8, SAP30, ZDHHC1, CEP83, POFUT1, APBB3, METTL25B,
TRPM7, SPATS2L, OCIAD1, NAA60, MTCL2, HNRNPA3, RPL18, RBBP5, GDF5, METTL18, VPS33B, GPR156, C2CD4A, TGFBI, UROS, CARD10, HAGHL, ELOVL6, CNOT6, SORBS3, TSEN54, LRRC46, KXD1, OTUD7A, GPATCH4,
NSRP1, SLC38A2, KATNBL1, WWP1, CDCA2, PBX1, ST6GAL2, XKR9, CHAC1, UBALD1, FAM218A, TFRC, PPP1R12B, RAD23B, ACOT7, ZNF205, CNEP1R1, SCAND1, MYO5A, NDUFB8, DYNC1I2, SMAP1, MRPS11, SZT2, ERICH1,
GSE1, LEMD2, PREPL, TECPR1, HSPBP1, IFIH1, FANCL, DVL1, TP53BP2, KLHL7, TRIM7, SHC3, ANXA4, SHC4, TBC1D13, PREP, CDK5R1, ACADM, FHL2, RPL32, KIF3B, ANTXR2, TRMT112, KCTD1, NBL1,
ZNF408, TRAPPC2L, KIF27, NUP155, ELP3, RAB17, OXR1, RBAK-RBAKDN, ATG4A, BTN3A2, GLYCTK, AZIN1, HDGFL2, HSPB9, RNF24, XPO6, WDTC1, EDEM2, LMAN2L, NUDT21, CHMP4C, METTL2B, KRTAP5-5, NSMCE3, SEMA3C,
TRAF6, AARS2, ERC1, TCAF1, SERPINI1, RPAIN, TRIM69, GRPEL2, CIDEC, GAB1, ZSWIM3, UBAP2L, YWHAZ, ATP5MF-PTCD1, RAB25, VPS33A, PLSCR3, SLC35B4, LYRM4, MTIF3, HARS2, CCDC78, SECISBP2L, SLC25A21, DRC10,
TOR1AIP1, EIF2B4, WDR41, MED9, SPIRE2, FBXO45, DGKH, POGZ, SMIM26, CALCOCO2, ZNF33A, ZCCHC4, ZNF230, P3H3, KMT5A, BCL6, CACUL1, VSIG10, MRPS30, PPIL3, PTCD2, DDX60L, MPLKIP, SOCS5, GK5,
STMN3, TPM4, RNF224, PRMT1, POLR2A, MTRF1, ZNF225, CEP162, ALDH6A1, CSTF3, BRWD1, DHX36, TCEA2, PCDHGC4, MYBL1, TMEM218, VPS37B, RTN4IP1, ZCCHC8, HOMER1, TGIF1, FAM168A, EIF2B1, OLA1, ZNF552,
GRK3, HEXB, TRMT5, HMCN1, TAB3, INTS14, LRIG2, ELP2, ZNF746, SIX5, MRPS9, IDUA, CCDC107, UBR2, SMARCA5, ATL2, CORO7, CD164, PRRT1, POLR1C, TMEM258, TEX14, IFI6, C19orf38, CFAP119,
BICDL2, RBM18, NUTM1, KIF3C, TBC1D16, H3-3A, CEP120, PTBP1, ABHD12, SHPK, ACAD11, PPFIA4, SLC71A2, ZNRF2, ANO8, COPS7B, TMPRSS13, NCBP2, TTF2, NEURL4, UBXN4, MERTK, UMODL1, BDKRB1, LPIN2,
DCLRE1A, MLST8, ZCWPW1, S100A10, CEP250, FAM227A, BRAT1, RAD9A, PRKAG2, XTBD1, RUVBL1, MIGA1, PPFIBP2, MAK16, DLG5, LAMTOR2, TMEM253, AKAP13, RPL26, NADK, SESN3, HUS1, RAD18, SIN3B, FLCN,
B3GALT6, OSGIN1, ABCF2, ENTREP3, TMEM11, PPM1L, ZFAND6, MAP1LC3B, PGPEP1, ZNF138, COPS2, KNSTRN, PTGES3L, PEX10, IFRD2, RPL4, CEP63, PRR15, BCL2L1, LEKR1, ZBTB10, B3GALNT1, VAPA, CITED1, CTSA,
TRA2B, SMARCD2, ZNF83, PRRT3, GATB, PLAC9, TRIM32, CCPG1, FBXO25, HSPA13, CALM2, PSMD14, SLC4A11, PMPCB, TSPAN5, TPD52, PAM, ZFP91-CNTF, TRIM16, OSBPL9, C4BPB, VPS72, ARMH4, INO80B, KATNAL1,
GCNT3, MAT2A, ATG101, XKRX, APBA3, BRMS1L, NUP205, USP37, DNLZ, LRRC49, HNRNPA2B1, EMG1, IGHMBP2, TMEM267, ATG5, NACA, GSTCD, MAX, MTERF4, HACE1, C1orf174, TRIM23, KDM5A, LAS1L, CNPPD1,
MRI1, LIG3, CD274, PCED1A, EAPP, GTF2H4, ERCC6L2, RTCB, NDUFC2-KCTD14, RPL7L1, NSUN2, HSD17B6, COQ8B, SREBF2, RNGTT, RTL8A, CALM3, MTM1, C11orf71, CYRIB, ZFP14, L3MBTL2, U2AF1L4, PBX2, UBE2H,
TGFBRAP1, CIMIP5, HEATR6, CCT6A, ID3, PAK1IP1, TUT1, DUT, PSMD13, PSMB5, SMYD4, GTF3C6, HELQ, DESI1, ADAT3, BCAR1, LMNTD1, FUS, MIPEP, POLL, PABIR1, ZNF148, PNPLA8, DNAJC25, STPG1,
MED22, XRRA1, DNAJC2, PCBP2, KSR1, ESRP1, PIGG, SART1, ZNF554, RAB7A, MTRF1L, AP3S2, PAK2, MED8, PPP1R26, ATF2, SLC15A2, CLIC5, GTF2B, KHDC1, GRK6, LMAN2, MED1, MACROD1, ZNF317,
ATP11C, PTPN21, MAML3, SLC39A3, ZNF573, CNST, SSH1, USP15, SLC30A1, TMEM39A, MED24, SKP2, ECD, CCN5, IQGAP3, PRDM6, GPR108, PPARD, INHBA, ZFPL1, WDR82, ANKRD13A, CHD2, ABHD17C, CIMAP3,
DENND3, ILF3, MDM2, GPHRA, AP2M1, ATG7, ANKRD50, TRIP4, DNTTIP2, RSPH1, BTC, SCAMP4, CSNK1A1, AHNAK2, MICAL3, ORMDL1, FAAP100, MRPS23, ENDOG, GPANK1, PPT2, TKT, WWC1, ATG16L1, RILPL2,
LCK, RPF1, SAYSD1, KIFAP3, HNRNPM, PHLDB1, TBC1D23, DYNLT1, DNAJC19, ADAM22, DMAC2, CEP350, KCNC3, RPS4Y1, MORN2, RBKS, MRPS27, ATR, SYTL2, BET1, SP7, SGO2, TMEM242, CLRN3, CCDC28A,
KCTD3, CSNK1D, PDCL, HIRA, LETM1, EMC3, NUDCD1, GIGYF2, CCT4, WDR89, EIF3E, DYRK1A, DR1, PPM1D, PACRG, TSNARE1, ITGB3BP, HDAC4, CFAP298-TCP10L, DCP1A, NUP35, NR4A2, ITGA7, STRN, NSA2,
TDRD3, PEX12, ALOXE3, TTC13, TMPRSS6, PCID2, BTBD9, SMCR8, GRB7, CHURC1, CAV2, PDS5A, LPCAT3, TRAPPC13, LYSMD1, MYO1C, C3orf38, TMEM243, DNMT1, SLC45A4, PGK1, ZNF431, RACGAP1, PACRGL, ITCH,
RBAK, ZFP64, PRPF19, NHLRC2, SIL1, CYFIP2, SEC61B, PCSK9, KBTBD7, ATP6V1G2-DDX39B, GTF2A2, CAND1, SLC67A1, NUDT1, ADGRL1, MRPS21, PRPSAP2, PIK3R2, NDUFS3, CEP55, OSGIN2, DDX46, MAP3K12, GTF2F2, PRKG1,
ASB3, INPP4B, HS3ST3B1, EML1, PHAX, UFC1, MED20, TSPYL4, ATAD2B, C8orf76, RANBP9, ANKRD11, TTC1, ELP6, METTL6, TCOF1, EDF1, CEP57, EPC2, CGGBP1, GNG7, TSPO, GOSR1, RPS24, AKAP3,
PGBD2, NSL1, COX16, CNOT3, TBCCD1, MYO9A, TRIP12, POLR2M, PDIA6, MORF4L1, FAM185A, ZER1, HTR5A, ASL, NOC4L, ALDH3A1, KMT2D, NOTCH2NLA, TRIP13, SLC30A5, SEMA4D, ADIPOR1, IL2RG, ARAF, ENY2,
BCKDHA, KREMEN1, ZNF345, ZNF141, IGSF9, IQCC, CDK19, SLX4IP, C4orf33, TOPORS, WDR76, ZNF592, METTL1, NOVA1, SRRD, ZNF211, RPUSD4, MIS18A, PDGFB, UVRAG, WRAP73, RBMS2, KLHL20, RPL22L1, ALKBH1,
DET1, TMEM260, VIPAS39, MIS18BP1, WDR24, TMC6, RARA, NSUN4, ST3GAL4, PSENEN, SCRIB, FTSJ1, SEM1, NUSAP1, LEPROT, ZNF500, ZNF79, TACC3, RRP15, ZDHHC14, ZNF629, CBY1, MPHOSPH10, ALG13, KCNJ13,
ERP27, PGS1, GSPT1, NOP10, POLRMT, MRPL3, AP2A2, DHX30, CRAT, NFIB, NAT1, MRM3, ZNF570, FAM47E, CCDC117, RAG1, ANKRD22, RNPS1, USP36, PHETA1, BOC, SAMD13, STUB1, FRS2, HEXIM2,
AGBL2, UCKL1, CDC73, ANKRD40, PTPRG, PPP1R3F, MED25, GNPTG, PMAIP1, CD55, POGLUT2, PSMB8, ALOX12B, JMJD6, PYCR1, H2BC4, ANGEL2, PGAP3, LRRC8A, SLX4, LMO7, SEC13, ZBTB45, SLC8B1, ZNF37A,
FIZ1, ZNF101, SRI, B3GNT3, SLC36A4, KRR1, YJU2, APLF, ARFIP2, CLP1, EYA3, SLC7A7, NR3C1, UBE2L6, TAF4B, FXN, MBLAC2, ARHGAP22, TMUB1, C1orf105, CLTB, PSMD8, UBTF, FKBP1A, RNF43,
MET, RPAP3, STC2, GFPT1, PCDH1, RUMY1, CHMP3, TGOLN2, PDE4A, SHMT2, RPL7, STK38L, VPS9D1, AP2S1, AAK1, HPF1, GSAP, ZC3H3, CLPTM1L, TRAPPC8, RPL35A, KLHL17, RFX4, PLA2G4B, GANAB,
C2CD3, ISLR2, HIF1AN, BRWD3, TSLIG3A, CISD2, EEF2K, ATP5F1A, ZNF182, ME1, ZSCAN21, IFT88, PRH1, MRPS15, DOCK5, SLC29A1, RBM7, TIGD4, FTSJ3, ZXDC, SCARB2, AAR2, LRRD1, CLHC1, EFCAB14,
CLPP, TTYH3, UBAC1, ACAD8, DNASE1L1, ARL2BP, ATAD2, C18orf32, TM4SF4, GHR, TMEM38A, CAPN15, DEPTOR, ZDHHC18, PPIE, RAP2A, SRD5A1, FFAR2, RPL36A, ANAPC13, ZNF200, FAM187A, DRC12, TSR2, FBXW11,
MYO9B, BST2, PDE6D, KMT2B, MVK, COG7, THSD4, EIF4B, MRPL54, PEMT, H2BC18, SNRNP27, MYL6B, PELI3, GABARAP, THOC7, HAUS8, GPR160, MPDU1, BAZ2B, AFAP1, NANS, EGR1, NSD3, ATP5PF,
ACOT13, TOR1A, IARS1, RBM5, KCNH8, FAM53C, RBM28, HYCC2, CENPX, PRKCH, EWSR1, LAMTOR3, ZNF81, CDIPT, ZNF35, EIF5B, PTPRH, TM7SF3, UCK1, STK40, HACL1, PIK3C2B, RPL14, RBL2, CBX4,
ZNF774, KCTD20, TPRKB, LYRM9, CRADD, STX16-NPEPL1, MRPS10, LRCH4, BAIAP3, KIAA0319, RNASEK-C17orf49, BUD31, IKZF1, HEBP2, GCH1, ADORA1, ATP10D, MAT1A, NCBP2AS2, NBPF9, PCNX3, DUSP19, PTK2B, TARBP2, CC2D1A,
RPS15A, SNX20, EPS15, GPN3, NHLRC1, CLN6, ARHGAP5, CCDC174, PAPSS2, NAALADL2, NPTX1, ZNF18, RPH3AL, CEP19, ZNF711, RPL37, APOBEC3B, SLBP, RBBP9, ZNF605, PKN2, HAX1, ZNF623, B4GAT1, EPN1,
UBE2E2, ZNF682, ZNF567, NUP160, NR2F6, ITPRID1, PNN, IPO8, SPCS1, WLS, SDSL, GTF2H1, TOPBP1, NYAP1, C6orf89, MAP3K8, RND3, ARHGAP44, NR3C2, ZNF263, VPS13D, MRPL44, ALG10B, GYS1, RAPGEF4,
UBXN1, MEX3A, H4C1, GMPPA, RASEF, GTPBP2, VAMP7, DMAP1, SNRPF, RP1, NDUFS2, TTBK2, ZNF304, BBS1, DAG1, CAMLG, GCC2, JOSD2, UQCR10, PABPC4L, GANC, COXFA4, SLC26A6, S100A11, ZNF280D,
PDXDC1, SPATA6, TRIM41, PCNP, PTCH1, SNX10, NACC1, RLIG1, RSAD1, COG4, FAM76B, NUFIP2, ZNF354B, MTG2, HBP1, COX5A, SPNS1, MRPS34, AKAP11, SNX13, DCLRE1B, EIF2AK3, DENND4A, BATF, MSL3,
SLC39A6, CNOT7, TFEB, SHB, FAHD1, UBOX5, SNRPB2, MLPH, LIN37, MRPS18A, ADPRS, PIWIL4, TSSK6, PHKA2, DNAJC5B, POLR1D, CEP41, RPRD1B, LSR, GCA, EFNA1, WDR87, WHR1, APMAP, GTF3A,
SLC4A7, PSMG3, RUFY1, ERCC4, DLG4, MYCBP2, SYT12, COPS5, SAMD12, RAB3C, CAPZA2, FXR1, KIFC2, RCAN1, SMIM12, PSMG1, KIF2A, ARFGAP1, ZKSCAN8, KIAA0586, IL4I1, MAP7, CHSY1, TSC22D2, ANTKMT,
LNP1, PEF1, ARPC5, EEF1G, AREG, PPP4R2, PSMC1, TMEM116, FOXP1, NECAB3, TRPT1, EDC3, PNPLA4, FGFR4, S100PBP, ZNF221, TMTC2, ATAD3B, CALM1, TRABD2A, MAD2L1BP, RCC1, ZWILCH, NFKB2, STAG2,
UBR1, DDB1, HBS1L, NELFE, PAX5, NARS2, FASN, CEMIP2, TMEM219, FAM234A, CCDC18, ZNF404, EXOG, CHRAC1, CCDC88A, ST6GALNAC6, SNX17, DHX8, ZNF219, EML6, FNTA, ATF6, SETX, ROBO3, PRMT3,
TRIM52, CRAMP1, ADAM17, TFB1M, TMEM9B, TIGAR, NAA38, SH2D6, CIROZ, CDC25A, STEEP1, EXOSC1, PTPA, PRKAB1, SUMF1, HMG20A, RPRM, RIOX2, NEO1, ZNF233, PCLAF, PPFIA3, TUBGCP6, CCDC191, H2BC11,
AGBL5, RAB37, CENPP, FOSL2, SF3B4, NOXA1, ZKSCAN2, ARAP2, ERH, EIF4G3, SNRNP70, HSP90B1, RAD51C, SF3B5, TMTC3, DDX56, ZNF684, ZNF16, SLC26A11, EXD3, CRK, SNAPIN, SERPINF1, UBN2, RPL18A,
POLR3G, CSK, AP1G1, ARHGAP27, SAXO2, ZNF606, EIF4A1, ZMIZ2, WDHD1, VTA1, TMEM18, MASTL, LAMTOR5, POP7, CPOX, RAB6A, ZNF107, TXNDC12, FXYD3, CCDC59, MSL2, RGS3, DOHH, VGLL4, EHD4,
CYP46A1, SORBS2, TOP3B, SYF2, SEC11C, BRAF, NUP54, EDEM1, TNFRSF10A, USP40, MGP, JPT1, RIMKLB, SMPD3, ZNF585B, PMM2, ZNF444, UNC93B1, TFAP2C, UQCRB, SRRM2, CD72, PDK4, RRM2B, FBXO9,
BECN1, FAM13A, XRCC1, DRAP1, MOB3A, ATE1, LZTS3, FAAH, DPY19L1, BEGAIN, LTA4H, UBAC2, PITRM1, TTC5, EPS8L3, EME2, NDUFA13, TMEM138, NOP16, RINT1, ZNF324, NECAP2, CAPS2, LINC03040, KLHDC2,
SEPTIN10, TVP23B, AKTIP, TBP, TGFBR3L, NDUFA7, MIR9-1HG, AP4B1, VPS11, CACTIN, NARF, JMJD8, ZNF133, CIC, WSB2, EXOSC8, ALPL, SLC25A27, DNMT3A, GPR146, TIGD1, ZCCHC24, PSORS1C1, LRP6, ZNF461,
BMF, LRRC37A3, RPL36, TRAK2, SNAPC5, SMIM30, USP49, CWC25, MFN1, ZNF473, MCM9, AMMECR1L, LIN7C, DERL2, HSPD1, EGF, TYW1B, RBM25, HADHB, EIF3H, EFNA3, ARL6, BRPF3, CYP2J2, AGPS,
TMBIM1, ARHGAP17, ATL3, DVL3, ZNF600, MPIG6B, PDSS1, FBXO31, WWP2, LY6E, SOCS2, CEP104, PHLDA2, FLYWCH1, ALKBH3, POLR1H, HNRNPF, TMEM208, PIWIL2, PLEC, GEMIN6, COG8, SLC66A3, MGRN1, ANAPC5,
CCDC194, TACO1, ABHD2, CFAP20, DRAM1, SUGCT, SEC22B, RUBCN, MEN1, ZNF583, RBM12B, RPS19, TP53I3, FREM2, CDC123, BIN1, ELP5, PHOSPHO2, LRRFIP2, GPATCH11, FAF1, TCEANC2, EMC7, PPM1J, KDM3B,
CFAP96, KIF3A, DDX43, METTL17, GALNT8, PRRC1, TMEM129, TCP11L2, SPHK2, RRS1, DAAM1, MRPL43, CARD14, TZMP1, MBTPS2, ZC3H15, BLCAP, ZNF680, HIPK1, SEL1L, DUSP18, ZNF436, TOR2A, HEXIM1, ZC3H6,
SF1, RNF26, PPP2R5E, CXXC1, ANK3, NSMCE1, RIBC1, ERBB2, MS4A14, NPLOC4, FBXL6, PFKM, FZD3, PER2, GSTK1, TFB2M, SIRT2, NOC2L, ZNF394, GPATCH3, CASTOR1, GREB1, RPS17, DIAPH2, QRSL1,
TBC1D4, TSPAN31, CCSER1, ZFAND2B, DEAF1, TREX2, MKNK2, PREX1, PTCD3, VASP, KCNG3, ATP6V1E1, WDR5, PLOD3, GIN1, DDX55, NGDN, THUMPD1, TNFAIP1, FXYD2, ZNF782, RBPJ, STK17B, RHOC, CCP110,
IGSF23, FMN1, PAAT, CDS1, ALG8, THEM4, DCTN5, MRRF, MRPL22, METAP2, KPNA6, SHROOM3, ACBD5, GCN1, ZNF721, USF3, WASF1, TBL1X, FITM2, NAGPA, RAD52, VAT1L, PANK4, RPS3, ZMYND8,
DOCK4, STX18, BAX, KSR2, SYT8, FAM53A, LIPG, TIMM9, NDUFB6, SAP130, UBXN11, SMIM20, SPINT2, MRPS26, BROX, RPL8, BTK, SLC20A1, CEP44, DUS2, TRMU, IER3, PPOX, MGAT1, INO80B-WBP1,
DCTN3, NARS1, FAM222B, C18orf21, CCDC91, FKBP4, THYN1, NDUFS7, MITF, ZNF860, MED6, ZNF391, DYNLT4, PTRH2, ACTR2, TIMM21, FOXP2, NFXL1, PANK3, ZNF571, NFATC2, ACOX1, SRF, ZNF615, PRMT5,
CHMP6, TIPARP, ATIC, USP54, FOSB, THAP4, ZNF146, CRTAP, PLAUR, C2orf76, PEPD, GON4L, CENPW, RARS1, MORF4L2, THAP7, OGFRL1, PAGR1, PIGU, RPL3, COX8A, CLUL1, ADAT1, KIAA1191, CLOCK,
NEUROD4, KMT2A, ZNF530, ARMH3, RIMS1, RCC1L, KLHL42, LSM10, CCT8, CSTPP1, HNRNPAB, EPHB4, VAV1, TRMT61A, HELLS, FADS1, IREB2, H2AC20
